Gene set: Unannotated genes
Species: Drosophila melanogaster
Database: GenAge model organisms

Genes (1):
- mir-let7 (let-7): manipulation: lifespan
